Organism: Saccharomyces cerevisiae S288C
Source: Saccharomyces Genome Database phenotype annotations

Genes whose perturbation gives this phenotype (1):
- OLE1 (stearoyl-CoA 9-desaturase): null, classical genetics, YEPD media supplemented with oleic acid PMID:2674136

Phenotype: chemical compound accumulation: decreased (palmitoleic acid)
Parent terms: is a chemical compound accumulation: decreased
